normal mature 28S rRNA level
Schizosaccharomyces pombe, PomBase single-locus phenotype annotations

A cell phenotype observed in the vegetative growth phase of the life cycle in which the amount of 28S ribosomal RNA measured in a cell is normal (i.e. indistinguishable from wild type).

Identifier: FYPO:0007012
Synonyms: normal mature 28S rRNA level during vegetative growth; normal mature 28S rRNA transcript level
Parent terms: is a normal rRNA or precursor level

Genes whose perturbation gives this phenotype (2):
- dis3 (3'-5' exoribonuclease subunit Dis3): dis3+ (wild_type, Knockdown, transcript expression level) PMID:31294478
- sen1 (helicase Sen1): sen1delta (deletion, transcript expression level) PMID:31294478
